Gene list: Vitamin D receptor pathway
Species: Homo sapiens
Database: Harmonizome dataset WikiPathways Pathways 2024
Link: https://www.wikipathways.org/pathways/WP2877.html
Set type: pathway
Association: protein-pathway associations from curated pathways
Measurement: association by literature curation

Genes (186):
ABCB1, ABCD1, ADAMTS5, ADGRE5, ADRA1B, ADRB2, ALOX5, ALPG, ALPI, ASAP2, ATP2B1, ATP2C2, BCL6, BDKRB1, BGLAP, BMP6, BTLA, CA9, CAMP, CASP14, CASP5, CBS, CCNC, CCND1, CCNE1,
CD14, CD200, CD40, CD9, CDC34, CDK2, CDKAL1, CDKN1A, CDKN1B, CDKN2A, CDKN2B, CDKN2C, CDKN2D, CDX2, CEACAM1, CEBPA, CLDN2, CLEC16A, CLMN, CLPTM1L, COL13A1, COLEC11, CRACR2A, CRACR2B, CREG2,
CST1, CST6, CTLA4, CYP1A1, CYP24A1, CYP27B1, CYP2B6, CYP2C9, CYP2D6, CYP2S1, CYP3A4, CYP3A5, CYP7A1, DACT2, DEFB132, DEFB4A, DEFB4B, DND1, DNER, DUSP10, EFNA5, EPHB4, FGF23, FOXO1, G0S2,
G6PD, GADD45A, GXYLT2, HIF1A, HILPDA, HLA-DQA1, HLA-DQA2, HLA-DRB1, HNF1A, HSD17B2, ID1, ID4, IFNAR2-IL10RB, IGFBP1, IGFBP3, IGFBP5, IGSF9B, IL12A, IL25, IL33R, IRF4, IRF5, IRF8, ITGAM, JUNB,
KL, KLF4, KLK6, KNG1, KRT13, KRT16, KRT34, KRT38, KRT71, KRTAP10-2, KRTAP10-4, KRTAP10-7, KRTAP10-9, KRTAP12-2, KRTAP4-1, KRTAP5-1, KRTAP5-4, KRTAP8-1, LCE1D, LCE1F, LCE2B, LGALS9, LOC107987479, LPGAT1, LRP5,
LRRC25, LRRC8A, MED9, MX2, MXD1, MYC, MYO9B, NFATC2, NINJ1, NOX1, NRIP1, ORM1, ORM2, PNOC, PPARD, PRDM1, PRKCQ, PTGER4, PTH, PTHLH, RASGRP1, RXRA, S100A2, S100A4, S100A6,
S100A8, S100A9, S100G, SALL4, SATB1, SEMA3B, SERPINB1, SFRP1, SLC2A4, SLC34A2, SLC37A2, SLC8A1, SOSTDC1, SPP1, SPRR1B, STAM, STEAP4, STS, SULT1C2, SULT2A1, TGFB1, TGFB2, THBD, TIMP2, TIMP3,
TNFAIP3, TNFRSF11B, TNFSF11, TNFSF4, TPM1, TRAK1, TREM1, TRPV5, TRPV6, VDR, ZNF257
